Wheeler's organ
Drosophila melanogaster, Alliance of Genome Resources curated wild-type expression

A chordotonal organ associated with the anterior of abdominal sternite 2. It is visible externally as a raised patch of smooth cuticle without trichomes or bristles. It consists of two clusters of scolopidia (FBbt:00005217), one on either side of the ventral midline (Smith and Shepherd, 1996). The sensory neurons of Wheeler's organ project through the second segmental nerve of the abdomen and then through the abdominal neuromeres via dorso-lateral tract of the ventral fasciculus (DLV), to terminate in the prothoracic neuromere (Smith and Shepherd, 1996).

Identifier: FBbt:00004807
Parent terms: is a adult chordotonal organ; part of abdominal sternite 2

Genes expressed here (1):
- smid (smallminded): (adult stage, in situ reporter) PMID:8788252
